Organism: Homo sapiens
Source: Enrichr library GO Biological Process 2026
Set type: genes annotated to a Gene Ontology biological process
Resource: http://www.geneontology.org/

Genes (68):
- PAXIP1 (PAX interacting protein 1)
- MED28 (mediator complex subunit 28)
- TAF8 (TATA-box binding protein associated factor 8)
- TAF13 (TATA-box binding protein associated factor 13)
- TAF9 (TATA-box binding protein associated factor 9)
- MED20 (mediator complex subunit 20)
- MED8 (mediator complex subunit 8)
- FOXO1 (forkhead box O1)
- ZNF451 (zinc finger protein 451)
- NKX2-5 (NK2 homeobox 5)
- MED27 (mediator complex subunit 27)
- SUMO1 (small ubiquitin like modifier 1)
- MED10 (mediator complex subunit 10)
- TAF1 (TATA-box binding protein associated factor 1)
- MED15 (mediator complex subunit 15)
- MED12 (mediator complex subunit 12)
- MED17 (mediator complex subunit 17)
- MED18 (mediator complex subunit 18)
- NCOR1 (nuclear receptor corepressor 1)
- SIN3B (SIN3 transcription regulator family member B)
- MED30 (mediator complex subunit 30)
- MED1 (mediator complex subunit 1)
- MED22 (mediator complex subunit 22)
- TAF10 (TATA-box binding protein associated factor 10)
- CTNNBIP1 (catenin beta interacting protein 1)
- MED31 (mediator complex subunit 31)
- TAF2 (TATA-box binding protein associated factor 2)
- TBP (TATA-box binding protein)
- TAF4 (TATA-box binding protein associated factor 4)
- CDK4 (cyclin dependent kinase 4)
- TAF12 (TATA-box binding protein associated factor 12)
- MED6 (mediator complex subunit 6)
- MED11 (mediator complex subunit 11)
- MED7 (mediator complex subunit 7)
- PPM1D (protein phosphatase, Mg2+/Mn2+ dependent 1D)
- PWWP2A (PWWP domain containing 2A)
- SIN3A (SIN3 transcription regulator family member A)
- TAF3 (TATA-box binding protein associated factor 3)
- TAF7 (TATA-box binding protein associated factor 7)
- MED14 (mediator complex subunit 14)
- GTF2A2 (general transcription factor IIA subunit 2)
- MED4 (mediator complex subunit 4)
- ZNHIT1 (zinc finger HIT-type containing 1)
- GTF2A1 (general transcription factor IIA subunit 1)
- MED19 (mediator complex subunit 19)
- NCOR2 (nuclear receptor corepressor 2)
- TAF4B (TATA-box binding protein associated factor 4b)
- MED26 (mediator complex subunit 26)
- MED21 (mediator complex subunit 21)
- TAF11 (TATA-box binding protein associated factor 11)
- TAF6 (TATA-box binding protein associated factor 6)
- MED25 (mediator complex subunit 25)
- MED16 (mediator complex subunit 16)
- HNF1B (HNF1 homeobox B)
- HDAC3 (histone deacetylase 3)
- MYC (MYC proto-oncogene, bHLH transcription factor)
- TAF5 (TATA-box binding protein associated factor 5)
- HNF1A (HNF1 homeobox A)
- MED9 (mediator complex subunit 9)
- MED24 (mediator complex subunit 24)
- DHX36 (DEAH-box helicase 36)
- HEY2 (hes related family bHLH transcription factor with YRPW motif 2)
- SRF (serum response factor)
- MED23 (mediator complex subunit 23)
- PIAS1 (protein inhibitor of activated STAT 1)
- MED13 (mediator complex subunit 13)
- MED29 (mediator complex subunit 29)
- KAT8 (lysine acetyltransferase 8)

Gene list: Regulation of Transcription Initiation by RNA Polymerase II (GO:0060260)
